Arp2/3 complex-mediated actin nucleation
Candida albicans SC5314, Gene Ontology annotations

The actin nucleation process in which actin monomers combine to form a new branch on the side of an existing actin filament; mediated by the Arp2/3 protein complex and its interaction with other proteins.

Identifier: GO:0034314
Synonyms: actin filament branch nucleation; branched actin filament nucleation
Parent terms: is a actin nucleation
Aspect: biological process
Evidence codes: IBA biological aspect of ancestor; IEA electronic annotation

Genes annotated directly (4):
- ARP2 (actin-related protein 2): involved in, IBA
- ARP3 (actin-related protein 3): involved in, IBA
- BZZ1 (Bzz1p): acts upstream of or within, IEA
- WAL1 (actin-binding protein): acts upstream of or within, IEA

Genes annotated directly: acts upstream of or within, IEA | involved in, IBA (5):
ARC15, ARC19, ARC40, ARC18, ARC35
